Disease: spermatogenic failure 49
Species: Rattus norvegicus
Database: Alliance of Genome Resources disease annotations
Description: A spermatogenic failure characterized by multiple morphologic abnormalities of the sperm flagella resulting in markedly reduced or no progressive motility that has material basis in homozygous or compound heterozygous mutation in the CFAP58 gene on chromosome 10q25.1.
Identifier: DOID:0112271
Synonyms: CFAP58-RELATED DISORDER; SPGF49
Parent terms: is a autosomal recessive disease; is a spermatogenic failure
Evidence codes: IEA electronic annotation

Associated genes (1):
- Cfap58 (cilia and flagella associated protein 58): implicated via orthology, IEA based on CFAP58 (Hsa)
